Organism: Sus scrofa
Source: Gene Ontology annotations
Aspect: biological process
Evidence codes: IBA biological aspect of ancestor; IEA electronic annotation

Genes annotated directly (3):
- PALM3 (paralemmin 3): involved in, IBA
- PTPRC (protein tyrosine phosphatase receptor type C): involved in, IEA
- SIGIRR (single Ig and TIR domain containing): involved in, IEA

Further genes annotated to more specific terms (40):
ADIPOQ, OTOP1, GPS2, F2RL1, OTUD4, XIAP, TRAIP, SLIT3, STAP1, GAS6, ROBO1, SH2B3, SLIT2, NR1H4, ACKR5, ISG15, PADI2, TAX1BP1, STAT2, METTL3, TTLL12, ANXA4, LOC100510975, NLRC5, MUL1,
SAMHD1, OAS1, NLRP2B, LOC100519283, CACTIN, USP25, GIGYF2, TREM2, IL1RN, MMP12, YTHDF2, USP18, DCST1, H2BC11, PARP14

GO term: negative regulation of cytokine-mediated signaling pathway
Any process that stops, prevents, or reduces the frequency, rate or extent of the cytokine mediated signaling pathway.
Identifier: GO:0001960
Synonyms: down regulation of cytokine mediated signaling pathway; down-regulation of cytokine mediated signaling pathway; downregulation of cytokine mediated signaling pathway; negative regulation of cytokine and chemokine mediated signaling pathway; negative regulation of cytokine mediated signaling pathway; negative regulation of cytokine mediated signalling pathway
Parent terms: is a regulation of cytokine-mediated signaling pathway; is a negative regulation of signal transduction; is a negative regulation of response to cytokine stimulus
Regulates: negatively regulates cytokine-mediated signaling pathway
Child terms with annotated genes: negative regulation of tumor necrosis factor-mediated signaling pathway (12); negative regulation of type II interferon-mediated signaling pathway (2); negative regulation of type I interferon-mediated signaling pathway (15); negative regulation of chemokine-mediated signaling pathway (6); negative regulation of Kit signaling pathway (1); negative regulation of interleukin-4-mediated signaling pathway (1); negative regulation of macrophage colony-stimulating factor signaling pathway (2); negative regulation of interleukin-17-mediated signaling pathway (1); negative regulation of interleukin-1-mediated signaling pathway (4)
